ClinVar Gene-Phenotype Associations
Organism: Homo sapiens
Source: Harmonizome
SNP-phenotype associations curated by ClinVar users from various sources

Hypercalciuric hypercalcemia: CASR
Hypoproteinemia, hypercatabolic: B2M
Paragangliomas 2: SDHAF2
Nephronophthisis 14: ZNF423
PC-K6a: KRT6A
Metachromatic leukodystrophy: ARSA
  A sphingolipidosis characterized by the accumulation of sulfatides in cells, especially the myelin producing cells of the nervous system. (Human Disease Ontology, DOID_10581)
Rod monochromatism: CNGA3
Lymphangiomyomatosis: TSC1
Odontohypophosphatasia: ALPL
Polymicrogyria, asymmetric: TUBB2B
Chondroectodermal dysplasia: EVC, EVC2
  OMIM mapping confirmed by DO. [SN]. (Human Disease Ontology, DOID_12714)
Craniosynostosis 4: ERF
Holoprosencephaly 11: CDON
Nephronophthisis 7: GLIS2
Pseudo-Hurler polydystrophy: GNPTAB
  Mucolipidosis III alpha/beta (MLIII alpha/beta) is a lysosomal disorder characterized by progressive slowing of the growth rate from early childhood, stiffness and pain in joints, gradual coarsening of facial features, moderate developmental delay and mild intellectual disability in most patients. (Orphanet Rare Disease Ontology, Orphanet_577)
Infantile hypophosphatasia: ALPL
Mandibuloacral dysostosis: LMNA
Synpolydactyly 1: HOXD13
Hyperalphalipoproteinemia 2: APOC3
Myokymia 1: KCNA1
Cystinuria: SLC3A1, SLC7A9
  An amino acid metabolic disorder that involves the formation of cystine stones in the kidneys, ureter, and bladder. (Human Disease Ontology, DOID_9266)
Mucopolysaccharidosis, MPS-II: IDS
Erythrocytosis: HBB
HEMOPHILIA B(M): F9
Achondroplasia: FGFR3
  An osteochondrodysplasia that results_in dwarfism which has_material_basis_in abnormal ossification of cartilage in located_in long bone. (Human Disease Ontology, DOID_4480)
Lactase persistence: MCM6
Friedreich's ataxia: FXN
  Xref MGI. (Human Disease Ontology, DOID_12705)
Nephronophthisis 4: NPHP4
Cataract 3: CRYBB2
Craniosynostosis 3: TCF12
